Organism: Homo sapiens
Source: Human Phenotype Ontology gene annotations

Genes with this phenotype in their diseases (3):
- FLNA (filamin A): Otopalatodigital syndrome type 1 (ORPHA:90650, occasional)
- EXT2 (exostosin glycosyltransferase 2): Multiple osteochondromas (ORPHA:321, very rare)
- EXT1 (exostosin glycosyltransferase 1): Multiple osteochondromas (ORPHA:321, very rare)

Further genes annotated to more specific terms (135):
- AARS1 (alanyl-tRNA synthetase 1)
- ADAMTSL1 (ADAMTS like 1)
- ADAT3 (adenosine deaminase tRNA specific 3)
- AEBP1 (AE binding protein 1)
- ARID1B (AT-rich interaction domain 1B)
- ATP6AP2 (ATPase H+ transporting accessory protein 2)
- ATP7A (ATPase copper transporting alpha)
- ATPAF2 (ATP synthase mitochondrial F1 complex assembly factor 2)
- BAP1 (BRCA1 associated deubiquitinase 1)
- BMPR1B (bone morphogenetic protein receptor type 1B)
- CANT1 (calcium activated nucleotidase 1)
- CCDC8 (coiled-coil domain containing 8 subunit of 3M complex)
- CCT3 (chaperonin containing TCP1 subunit 3)
- CHRNG (cholinergic receptor nicotinic gamma subunit)
- CHSY1 (chondroitin sulfate synthase 1)
- CLTCL1 (clathrin heavy chain like 1)
- COASY (Coenzyme A synthase)
- COL11A2 (collagen type XI alpha 2 chain)
- COL1A2 (collagen type I alpha 2 chain)
- COL25A1 (collagen type XXV alpha 1 chain)
- COL2A1 (collagen type II alpha 1 chain)
- CUL7 (cullin 7)
- DHRS3 (dehydrogenase/reductase 3)
- DLK1 (delta like non-canonical Notch ligand 1)
- DOK7 (docking protein 7)
- DPH5 (diphthamide biosynthesis 5)
- DYM (dymeclin)
- EBP (EBP cholestenol delta-isomerase)
- ECEL1 (endothelin converting enzyme like 1)
- EIF2AK3 (eukaryotic translation initiation factor 2 alpha kinase 3)
- EIF4A3 (eukaryotic translation initiation factor 4A3)
- EMG1 (EMG1 N1-specific pseudouridine methyltransferase)
- EN1 (engrailed homeobox 1)
- EPB41L1 (erythrocyte membrane protein band 4.1 like 1)
- ERCC1 (ERCC excision repair 1, endonuclease non-catalytic subunit)
- ERCC2 (ERCC excision repair 2, TFIIH core complex helicase subunit)
- ERCC5 (ERCC excision repair 5, endonuclease)
- ERCC6 (ERCC excision repair 6, chromatin remodeling factor)
- ERGIC1 (endoplasmic reticulum-golgi intermediate compartment 1)
- EXOC7 (exocyst complex component 7)
- EZH2 (enhancer of zeste 2 polycomb repressive complex 2 subunit)
- FBN1 (fibrillin 1)
- FGFR1 (fibroblast growth factor receptor 1)
- FGFR2 (fibroblast growth factor receptor 2)
- FGFR3 (fibroblast growth factor receptor 3)
- FIG4 (FIG4 phosphoinositide 5-phosphatase)
- FILIP1 (filamin A interacting protein 1)
- FLNB (filamin B)
- GDF5 (growth differentiation factor 5)
- GDF6 (growth differentiation factor 6)
- GFM2 (GTP dependent ribosome recycling factor mitochondrial GFM2)
- GJB2 (gap junction protein beta 2)
- GJB6 (gap junction protein beta 6)
- GLE1 (GLE1 RNA export mediator)
- GLI3 (GLI family zinc finger 3)
- GPX4 (glutathione peroxidase 4)
- H4C9 (H4 clustered histone 9)
- HADHA (hydroxyacyl-CoA dehydrogenase trifunctional multienzyme complex subunit alpha)
- HADHB (hydroxyacyl-CoA dehydrogenase trifunctional multienzyme complex subunit beta)
- HDAC6 (histone deacetylase 6)
- HOXA13 (homeobox A13)
- HOXD10 (homeobox D10)
- INPPL1 (inositol polyphosphate phosphatase like 1)
- IPO8 (importin 8)
- ITPR1 (inositol 1,4,5-trisphosphate receptor type 1)
- KATNB1 (katanin regulatory subunit B1)
- KCNK3 (potassium two pore domain channel subfamily K member 3)
- KIF14 (kinesin family member 14)
- LBR (lamin B receptor)
- LEMD3 (LEM domain containing 3)
- LMBR1 (limb development membrane protein 1)
- LMNA (lamin A/C)
- MAF (MAF bZIP transcription factor)
- MAFB (MAF bZIP transcription factor B)
- MAGEL2 (MAGE family member L2)
- MAP3K7 (mitogen-activated protein kinase kinase kinase 7)
- MATN3 (matrilin 3)
- MEG3 (maternally expressed 3)
- MKKS (MKKS centrosomal shuttling protein)
- MMP14 (matrix metallopeptidase 14)
- MMP2 (matrix metallopeptidase 2)
- MUSK (muscle associated receptor tyrosine kinase)
- MYBPC1 (myosin binding protein C1)
- MYH3 (myosin heavy chain 3)
- MYL11 (myosin light chain 11)
- NALCN (sodium leak channel, non-selective)
- NDE1 (nudE neurodevelopment protein 1)
- NGLY1 (N-glycanase 1)
- NOG (noggin)
- NUP188 (nucleoporin 188)
- NUP88 (nucleoporin 88)
- OBSL1 (obscurin like cytoskeletal adaptor 1)
- OFD1 (OFD1 centriole and centriolar satellite protein)
- OTUD5 (OTU deubiquitinase 5)
- PEX1 (peroxisomal biogenesis factor 1)
- PHEX (phosphate regulating endopeptidase X-linked)
- PHGDH (phosphoglycerate dehydrogenase)
- PLAA (phospholipase A2 activating protein)
- POR (cytochrome p450 oxidoreductase)
- PSAT1 (phosphoserine aminotransferase 1)
- PTH1R (parathyroid hormone 1 receptor)
- PUF60 (poly(U) binding splicing factor 60)
- RAB33B (RAB33B, member RAS oncogene family)
- RBM10 (RNA binding motif protein 10)
- RBMX (RNA binding motif protein X-linked)
- RELN (reelin)
- RNU12 (RNA, U12 small nuclear)
- RNU5B-1 (RNA, U5B small nuclear 1)
- RSPRY1 (ring finger and SPRY domain containing 1)
- RTL1 (retrotransposon Gag like 1)
- SAMD9 (sterile alpha motif domain containing 9)
- SATB2 (SATB homeobox 2)
- SCYL2 (SCY1 like pseudokinase 2)
- SLC13A1 (solute carrier family 13 member 1)
- SLC29A3 (solute carrier family 29 member 3)
- SLC2A10 (solute carrier family 2 member 10)
- SLC35D1 (solute carrier family 35 member D1)
- SMOC1 (SPARC related modular calcium binding 1)
- SMPD4 (sphingomyelin phosphodiesterase 4)
- SOX4 (SRY-box transcription factor 4)
- SYT1 (synaptotagmin 1)
- TBC1D32 (TBC1 domain family member 32)
- TBX4 (T-box transcription factor 4)
- TELO2 (telomere maintenance 2)
- THOC2 (THO complex subunit 2)
- TNNI2 (troponin I2, fast skeletal type)
- TNNT3 (troponin T3, fast skeletal type)
- TOR1A (torsin family 1 member A)
- TPM2 (tropomyosin 2)
- VAC14 (VAC14 component of PIKFYVE complex)
- WNT7A (Wnt family member 7A)
- WRN (WRN RecQ like helicase)
- ZC4H2 (zinc finger C4H2-type containing)
- ZEB2 (zinc finger E-box binding homeobox 2)
- ZMPSTE24 (zinc metallopeptidase STE24)

Phenotype: Abnormality of the tarsal bones
An abnormality of the tarsus are the cluster of seven bones in the foot between the tibia and fibula and the metatarsus, including the calcaneus (heel) bone and the talus (ankle) bone.
Identifier: HP:0001850
Synonyms: Abnormal ankle bones; Abnormal tarsals
Parent terms: is a Abnormal foot morphology; is a Abnormal lower limb bone morphology
Child terms with annotated genes: Large tarsal bones (1); Irregular tarsal bones (2); Osteolysis involving tarsal bones (3); Deformed tarsal bones (14); Flattening of the talar dome (1); Aplasia/Hypoplasia of the tarsal bones (5); Abnormality of the calcaneus (37); Abnormal talus morphology (75); Tarsal synostosis (27); Abnormal tarsal ossification (9); Abnormal tarsal bone mineral density (3)
